Gene list: superficial stratum of THyB-P
Species: Mus musculus (genes given as human orthologs)
Database: Harmonizome dataset Allen Brain Atlas Adult Mouse Brain Tissue Gene Expression Profiles
Set type: tissue
Association: gene-tissue associations by differential expression of gene across tissues
Measurement: gene expression by in situ hybridization

High expression (1644):
GTF2I, EDAR, PILRA, IL38, SEC31B, RBM11, TMEM165, FOXRED2, MEIOC, RPS6KB2, KHSRP, DDX47, ZFAND3, ARSK, AHNAK, SAV1, SUPT16H, ECHDC1, USP19, SNF8, KLHL18, FOXS1, ADAMTSL4, TOP1, NIF3L1,
P3H1, SARDH, C4orf33, BUB3, RFX1, IL17RB, SECISBP2, PIEZO2, FOLR2, COX7A2L, FXYD5, OSBPL2, TREX1, FARS2, AMDHD2, CD302, UGT2B28, TOX4, ITPKC, CDO1, TMEM161B, RAD51B, SLC25A21, NKAPL, METTL9,
PLA1A, USP20, FTSJ1, IL18BP, NHLH2, PLEK, MSI1, RSU1, UGT1A3, NKIRAS2, TNXB, ALOX15, SRD5A2, CLRN3, NCSTN, CYP3A5, CCDC6, ASB5, ABHD14B, HAO1, VTN, ITGA10, GLE1, EMP3, REEP3,
TIMM50, DNAAF6, MED27, USP16, METTL21A, GPR4, RNF170, U2SURP, CXCL17, WASHC1, KERA, PLCD1, CNTD1, WTIP, FASTKD5, BEX4, XXYLT1, CACUL1, RECQL5, KIF22, OMA1, DEGS2, ARMC8, SYTL4, PDLIM2,
MTMR10, SPATA4, KDM4B, CANT1, ALKBH3, TMEM53, SPAG11B, BTD, RIMOC1, STAT5B, DOCK7, VWA5A, DHFR, RBPMS2, TFAP2D, DDX5, STN1, MRM3, FGFR4, GNAS, HADH, MSRB2, TMEM38B, MYOF, DDI2,
HFM1, IL6R, FCRL5, GPX6, BPIFA1, SMAD2, USB1, PLEKHO2, NUPR1, PKIG, FBP1, USP50, DENND1C, YIPF7, GFPT2, MYH14, DAPL1, MAGEB16, RNF40, NR4A2, PTPN22, RAD51AP1, SLC15A2, ZNF276, CAV1,
IDNK, STEAP3, F3, POU2AF1, CYP39A1, GHRHR, SRBD1, TEFM, ACSS1, SYNGR2, HEMGN, SOCS2, TLR6, EMCN, ZBTB35, PRR5, RPL35, MRPL24, GRHPR, AQP3, DPM3, PNN, RLBP1, USP1, BLTP3B,
CHGA, OAZ1, LMF1, NCAM1, DHPS, ZCCHC24, C8orf33, DENND10, BICRA, PDGFRB, ZNF275, PANX3, LOXL3, LTB4R, ING4, CMKLR2, OCSTAMP, LANCL1, BMP15, PLEK2, FRG1, EVA1A, FAHD1, CDK18, NMRK1,
SLC5A2, SRP72, SNX9, FOXJ3, ZNF658, DMWD, IPO4, ARID3A, TMEM106A, PDIA5, CNPY4, CDK7, CINP, RRAS2, MCM2, SMIM14, FMO1, HCK, LHFPL4, SRSF11, TSC1, SNCAIP, DNASE2, ELOVL3, ALDH1L1,
FDXR, UNG, C1orf198, PDLIM7, SCNM1, PUM3, MTMR4, ALDH9A1, CRIPTO, WIF1, CDX1, POLD2, GNB1L, PLEKHF1, HUS1, ALDH18A1, DRAM2, PCBD1, LRRC40, ZDHHC19, MAD2L1, RASGRP3, FREM1, CFAP58, C10orf71,
TPMT, ESCO2, TYK2, SDS, COX16, MPO, RAB38, ZNF623, PAX9, SSR4, MAP3K8, CD3G, DAZAP2, NLE1, SFXN2, SLC26A6, MATN1, GRIP1, TAT, ADH7, FAM199X, PACRGL, SERPINB4, BCAT2, CCNB1,
G3BP1, MIER2, GOLT1B, TMEM11, HGFAC, ACCS, MKRN1, PIK3C3, RERE, ARHGAP17, GNAT2, CUL7, ZFP36, PELI2, SLC1A4, CTC1, NADSYN1, GRHL1, PNMA2, EMG1, TXNL4B, EXOC4, OR7A17, MKNK1, ARPC1B,
TNK1, ABHD16A, TUBB2A, AMACR, SHOC2, CNTROB, RNF185, SLC25A35, SKAP1, ZNF35, UGP2, CCDC181, BNIP2, CD79A, MAP7D3, MYBPC2, TMEM97, TP53BP1, GLMP, MGAT1, P2RX7, MUC13, GALNT11, KRCC1, IMPG1,
RASSF7, PSMG2, FREM2, KICS2, PRDM11, MST1, PIWIL4, RHBDL1, CETN3, IDO2, ELL, OR6S1, FIBIN, SLC6A11, GET4, TAOK3, GPRC6A, EFCAB7, HOOK3, NEUROG3, ANXA13, LIAS, COMMD3-BMI1, HMG20B, ALDH2,
ZC3HC1, SYNPO2L, TMEM135, DNAJC24, CYP26A1, RD3, SOBP, LSM2, XRCC4, COMMD5, RPL12, TMEM218, PARP9, PSMG3, MATCAP2, APOC4, HADHB, IFIT1B, ATG7, ZNF664, DNAJC9, FBXL20, FAAP100, TRAF7, LTF,
ACTN4, TNFRSF11B, IL21, LILRA5, SOAT1, MTHFD2, THAP12, CRIP3, TRAFD1, TKT, MAB21L3, DTWD1, P2RX2, RCAN1, SERPINB8, ANGEL2, SNAP23, GTF2IRD1, TFAP2C, OXGR1, MMP3, ME2, RBM4, TXNDC16, RASSF4,
SLC30A5, ZNG1A, TM9SF4, LRRN4CL, DYNLT4, CPXM2, SEPTIN7, TNPO3, ODF4, SNU13, NUDT18, FBXL5, COL5A2, PADI6, MND1, SLC35A1, RPUSD1, VNN1, BIK, STX12, SPACA4, TRIR, LMBR1L, TMC6, HLA-DQA1,
RGS7, KATNBL1, MCMDC2, WDR19, PCTP, PCDHGA12, ADAMTS15, CXCL13, PACC1, SNX11, INO80C, RING1, AKR1B10, HOXD10, FBXO32, SGSM1, PABPC4, FAM167B, CD300E, NUDCD2, RIOK1, PCID2, HHAT, YWHAB, CPN1,
TMEM176A, SERPINA6, PTDSS2, FABP12, PPM1G, HARS2, TRAPPC6B, PLBD1, UBE2Q2, WIPF2, TCEAL7, CAPNS1, PHAX, EIPR1, AQP7, LAT, GGT1, SLC35F6, ARHGAP21, LGALS9B, ACTL7B, OSTC, AGTR1, NPR2, SLC5A11,
RPL6, ISG15, FCGR2A, IGF2BP1, SPMIP5, MOGAT2, OR51T1, B3GALNT1, TCEAL6, IRGC, CDC16, NUTF2, GTPBP10, DAXX, CLCC1, GNGT2, ZNF395, PPAN, SLA2, HIP1, VMA22, TMTC4, GPAT2, GPR34, CCDC182,
HDC, FAM162A, NR1H3, ZBTB48, KIN, SENP6, MATR3, TXNDC11, RAB24, SUSD1, RTCB, HSD3B1, MOSMO, C2orf76, TEX44, TAS2R14, CTBP1, SIGLECL1, HSPA2, LRRC45, PHTF1, GRIN2D, FASLG, LIPH, TMEM253,
CHRDL1, VWA2, MZT2A, ISL2, FABP3, ARL2BP, APPBP2, NICN1, FIBP, C16orf86, CHAD, PIGP, ACER3, ATF3, P2RX4, PHF23, TMCO4, NPFF, WNT6, KCNJ8, RASSF6, DES, G6PC2, EPB41L1, ZBTB49,
PARVG, UCK2, KRT14, TOP3A, NUB1, CTSK, CORO1C, LIN28B, OR1L6, PKD2, GAST, KLK3, FBXO33, PAFAH1B2, MYO1E, TIMCC, CHIC2, TRMT1, ZC3H12A, CACNG4, ZBTB10, SPACA3, RPS4Y1, PTS, GAN,
QPCT, TIPARP, CIDEB, PKP1, RPS6KL1, CTSS, MYCBP2, IWS1, ARMCX6, ARPC1A, KY, HIPK3, C11orf24, RPS13, OXA1L, SGSM2, NFASC, EXOSC5, KNG1, TAC1, TMPRSS11D, IL22RA1, GTF2H1, BSX, TIGD3,
IGSF6, RTN4RL1, PLSCR1, PRPS1L1, ARAP3, POLR2D, APOF, TMEM144, STK11IP, ARHGAP9, FAM114A2, STAMBPL1, OLFML2B, OLFML1, SMC6, PEX12, PARP14, P3H4, HSF2, SOCS4, FTCD, TEX11, CCDC122, MCM5, CRABP2,
FKBP3, VPS16, RPS20, MOSPD1, METTL18, IL13RA1, EBP, AP3B1, CXCR1, HSD17B10, STX2, TRIM6, ARID4A, LDB1, AIMP2, PGD, SPON2, HGD, RPL7L1, LYPD4, TMEM45B, CDC42EP5, PIGA, HACL1, KDF1,
WDR31, LIN9, PLSCR4, CHRM5, TMPRSS7, SLC46A3, SLX4, MAFG, RPS23, CD7, RNF19A, PPP4C, GLIS2, NYX, VN1R4, DDIT4L, PICALM, CD300LB, NLRP3, ZNF518B, CDC20, MORN3, ARG1, TGM6, KIF18A,
MBD3, PLA2G2C, PABPC4L, RPP21, GSTM4, SLC25A20, MRPL43, MAOB, DNASE1, KASH5, NIT2, RHEBL1, WFDC8, ZFAND2A, IL10RA, CCRL2, SLAMF7, ENPP1, RNF144B, TRIB3, AFF4, SLC18A2, RHOJ, EHHADH, INTS9,
NRSN2, SCRG1, EPHX1, TMA16, CMBL, MOGAT1, SERPING1, RSAD1, TFE3, KRT23, IL2RB, TDRD7, CRTAP, TEX28, FZD1, PDK3, RAI14, TXNRD3, RRAGA, TIPIN, MAPK12, RNF135, TMEM79, CCDC106, ENG,
DNAJB12, GTF2A2, ATF7, GRINA, TRMT1L, DTX3L, DCPH1, DNAI7, WFDC1, SET, GPN2, AMBRA1, CAPN9, DCTN2, MIS12, PHF12, GPR37L1, HAUS4, BLOC1S3, AKT1, SLC17A2, MMP1, ASB9, IGF2BP3, HSPB7,
KIF17, SHROOM2, FANK1, ZNF205, DDHD1, RABGAP1L, BIRC5, SPRTN, TMED3, MACROH2A1, DRC4, HSPA14, MEPCE, NTF3, NHP2, FXR2, ARHGEF16, SERP1, PDK4, EVL, FASTKD4, USP21, MUSTN1, ATP6V1G2, LMTK3,
TNFSF13, BAIAP2L1, TXN2, RPP40, ADAMTS2, SAA2-SAA4, PLPP5, ITLN1, IKZF1, DNAJC5G, OBSCN, RPL8, RPL37A, NPC1, PLOD2, L2HGDH, KCNV2, NOL11, CENPO, CHST7, LEFTY1, TBKBP1, ACOXL, UNC119, CST7,
SCYL1, CPSF3, WEE2, POLE2, RIN2, H2BC10, TRIM31, NOC2L, NUCB2, CLDN10, ACSM4, CYP4F8, OR8H1, MCTP1, GTF2E2, TMEM209, RICTOR, SLC6A20, ATP6V0A4, C2CD4A, PDE4B, PRKAG2, ARHGDIG, SLC25A27, SLAMF9,
SFRP1, CYREN, HEATR6, TNRC6A, PFDN2, NTSR2, RFT1, PDE6B, UCHL1, BBOF1, SMPD2, MEX3D, CHPT1, SYT6, VKORC1, KIF24, PRELID3B, STXBP6, MORC4, PJA1, RNF38, METTL21C, TOR4A, ATP11B, ZCWPW2,
CARHSP1, LSM10, KLHDC8B, MATK, SYNGR4, CHD4, SYCN, EPCIP, MZT1, TEX46, AAAS, NALF1, RPS28, GRAP2, CYB5D2, RPS16, FBXO8, CMSS1, SHROOM1, RNPS1, SOFU1, DDX20, ALPI, AEBP2, BRI3,
SLC7A6OS, C15orf40, NLRX1, CST8, CCN4, SDCBP2, CDHR5, TRIM39, YTHDF3, SSBP4, CAAP1, KYAT1, GBP4, BCL2L10, DVL1, SMG5, GHR, MAGT1, LIME1, MAPKAPK3, SLC2A4, RAPGEF6, AKNAD1, RER1, AP5Z1,
ZHX2, ABHD5, SH2D1B, ICAM2, TNFAIP2, ZNF239, YTHDF2, TLE1, CASTOR1, CYP1B1, COPB2, HES7, RIPK3, SLC47A1, PUF60, DCAF12L2, PMEL, PATZ1, STYXL1, ADI1, TAS2R40, ATF6, RNF130, DLX1, ZNF711,
DND1, DAPK2, DBR1, HTR3B, CBX2, DCDC2, F10, CLNK, GATC, BARHL2, EPPK1, RIDA, SLC2A9, ARL10, ACOT9, TXNRD2, RFC4, RWDD2B, CEACAM20, TOM1, CD81, COMMD10, C19orf47, CD86, MAPKAP1,
RUFY2, FBXO43, ENTR1, RHBDF2, CCL22, DCBLD1, ARR3, CMTM8, DPH6, GABRG2, SFN, AIFM2, TADA3, ARL6IP1, FAM178B, WDR41, BRS3, ATP23, SRP14, AAR2, NTSR1, SBNO2, CD1D, CD96, AGPAT1,
SDHAF2, PEAR1, PLA2G4A, EDEM1, CIMAP1D, MAPRE1, JAML, RBMX2, TOM1L2, ZCCHC4, TASP1, RPS24, LITAF, SPRYD3, RASSF1, CREB3L3, CYP1A2, CELSR3, HNRNPM, NOP9, XPO6, NIPSNAP3A, HERC2, RBM47, EFEMP2,
WDR55, CPSF4L, ACRV1, SOD3, RAB23, FOXM1, ERP44, LOC101929327, PROKR1, BTN2A2, PREP, MIOX, NDUFV3, LSG1, CMTM7, PRKAB1, CDCA3, CCDC116, TMED10, LIG1, ALPG, ADHFE1, FXYD7, TM4SF4, IMPA2,
SACK1E, LAP3, FGL2, C1orf35, USO1, ARSA, RIC8A, BCAN, HAUS8, FGL1, PLA2G15, RPAP2, RFX6, YEATS4, CELA1, SLC3A2, CMTM3, MTX1, CRPPA, BTN1A1, TRIM56, LOX, SH3KBP1, STARD4, ERLIN2,
SMTN, TMEM120A, PIGF, GJB6, PYGO2, MKLN1, DMTN, FOXA1, TTBK1, PHTF2, PXN, GHITM, PLA2G1B, SECTM1, HSP90B1, CDC14A, PHEX, BUB1, HDGF, TBC1D25, HOXD8, C12orf71, ESS2, RHBDD2, SMG9,
SH3BP1, TSR3, DPYSL5, SNX7, GAS1, TRIM63, STMN1, ZBTB24, EIF2B1, SAP130, CYP4F22, SLC16A14, CCDC51, GALK2, ERBB2, ABCC12, MBL2, FLYWCH2, ZNF2, ARF6, STARD7, MIB2, ZC3H12D, PGM2, ADAT2,
TRARG1, PGM1, CCDC77, DBNL, AK3, TAF1D, PSKH1, TNS2, PELP1, LZTFL1, PCBD2, RPP25L, SUV39H2, MEOX1, AQP9, CP, KLHL5, FABP5, DRAM1, ZDHHC4, ATP2C1, CHRAC1, OVCH2, CPT1B, EVI2B,
FAM180A, OR51A7, B3GNT3, CMC2, CCNB2, ETNK1, TTC24, SOS1, UBP1, EXTL3, CENPE, SLC25A41, TJP1, CYTIP, RSBN1L, PTGR1, SEC22A, FGF21, HYAL1, SLC5A3, PKD1L3, CDKAL1, ANPEP, CBX1, SLC38A7,
ARHGAP24, BLOC1S6, AGPAT5, RETSAT, TADA2A, SLC13A2, MT-ND3, MAIP1, ANGPTL3, SYCP2, CCL21, PMS1, NUP155, NOP56, BICC1, LHFPL1, PPP1R16A, GPR35, BAMBI, CLTA, ASB1, SORL1, ADCY7, PROC, ABHD4,
SRD5A1, GPX7, TEK, SCARA5, HEBP2, ACKR5, TMEM63A, LIN54, TOLLIP, GPR174, PTPRO, STK32A, CLEC4G, SFT2D2, SLC4A1, TONSL, RPS6, BCL2L12, ZNF267, CCS, PDIK1L, OR7C2, COL2A1, PRSS50, WDR37,
SLC25A24, MBD3L1, EDN3, SLIT2, ADCK5, ATP4A, METTL6, RNASE4, GFI1, LMAN2L, NIPAL2, MYH7, ECE1, EMILIN1, CRNKL1, FKBP9, ZBTB34, DCAF13, ANO1, TSLIG2, ZC2HC1B, SEPHS2, GPR62, CRP, CYB561D2,
DHRS7, BSND, MYL12B, NBAS, TMEM217, NR2E3, CHTF18, NUP43, CYP2E1, ZNF780B, PDE12, PSME3IP1, WBP1, CDK2AP1, SLC61A1, ANKAR, TAC3, CCN5, KIF2C, C2orf42, ZNF618, CDKN3, NAA80, CFAP418, MYLK,
EIF3B, FASN, GSTP1, GSTA3, GPR84, PIR, NCK2, IFT70A, RYR3, NPHS2, CD247, NOTCH3, CDK4, RBM12, NINJ2, GINS4, MCRIP2, NKAIN4, PRSS23, E2F1, IL17B, PSD4, GLB1L3, KIAA0753, GLIS1,
SELE, OAZ2, P2RX5, PXK, GBP7, RPS10, DLGAP4, ENTPD6, CDKN1A, PRMT7, MMAA, NDUFA12, LMLN, GCGR, WFDC9, RCL1, CDK5RAP1, RAD54L, TRIM28, RALGPS2, PRMT6, OR9Q1, INSL5, UPP2, ENTPD1,
NUDC, MRPS18B, CUL4B, GUCY2C, CHFR, MAML3, EMC3, HABP2, CLDN14, WDR26, MYG1, TWIST2, NCAPG2, BDH2, VSIG1, PID1, MED7, EML6, MRNIP, PSMC3IP, CANX, STK3, IL2RG, MED31, CDH3,
JPT1, GPX2, GPR108, MEGF6, PCDHB14, TIMP1, JADE1, METTL14, ZNF263, PPEF2, GPR162, GFI1B, SEPTIN5, STMND1, RAPSN, EYA2, ATM, EFCAB14, SNAPIN, RBP3, TMEM52, PFN4, PIPOX, IL23A, RBPJL,
ARHGAP22, ZFP37, TBCE, CCDC28B, TTK, FOXB1, STX19, UPB1, TMEM52B, CSGALNACT2, ABCG2, PPIP5K2, LMX1B, TMEM125, DMRT2, BCS1L, GDF9, CEP41, NKG7, TSN, ASB4, UBE3A, ADCYAP1, DEPDC7, CEP290,
ATP11A, KAT8, MTARC1, KRT25, FAM219B, MTHFD1L, PROKR2, CSNK1E, SLC7A13, PELI1, REEP4, RAB27A, NAPRT, WDR81, PSAPL1, ZC3H8, OAS1, PCSK1N, ERP29, PDE6A, DOCK5, GPN3, ADGRE5, TRMT6, POLR2H,
TRMT11, C1QL4, DTD2, TMEM59L, NUBP2, ETFBKMT, VILL, WNT1, VDR, TMPRSS15, SIGLEC1, ASF1B, ENKD1, UAP1, LDB2, NDUFS8, EGF, CENPF, ZPR1, NUP42, TTC7A, SEMA4A, SLC25A32, LGALS3, GSTO2,
ANXA4, TTLL9, SCPEP1, PPP1R14D, CDK20, ODF2L, CD200R1, SLC16A10, NTMT1, JAG2, C1GALT1, PFDN5, ETS1, POGLUT2, TMEM120B, GALNS, DYDC1, MARVELD2, PNCK, MLC1, EFCAB5, BPIFB1, WDR77, DENND4B, TMEM143,
BCL3, PRRX2, UPK2, RSAD2, SHQ1, HRH3, KLK14, PCF11, CELA2A, SPDEF, PLXDC2, SLC34A2, ZWILCH, TICAM1, BSPRY, FBP2, DCAF17, CALHM2, BTC, RINL, RUFY4, HTRA3, MCPH1, NKAIN1, GET3,
MEI4, INSYN2A, FBXL4, EPS8L3, ZFYVE19, NLRP5, DHRS7C, LRFN3, TSGA10, TBXAS1, GPC4, LOXL2, PPP2R1A, C5orf46, PYGM, SGPL1, GNMT, PTPN18, RNF144A, C12orf43, SLC5A12, TGFBR2, DSG1, ANAPC4, TAPBP,
FBXL13, COL6A2, ZNF362, PEX11G, CYP4F12, LZTS3, GLI3, DERL2, MPZL2, GALNT13, LARS2, MARCO, C1QTNF6, ZBTB22, NECTIN2, GNG4, RNF212, NFKB2, CORO1A, SSPN, SLC7A6, DHX57, POLR3H, EXOSC7, CAV3,
INHBC, WNT5A, SMARCE1, ZBTB7B, FBXL21P, SCRIB, ANXA10, ABCC6, PARD6G, MAPKAPK5, CCNE2, ALDH1A1, SPRY1, MARCHF1, N4BP2L2, CDC42EP2, ZNF346, ADRB2, FERD3L, FKBP6, ZNF469, SYT5, UNC13C, TMT1B, CACHD1,
SLC1A2, RTTN, CD320, ATP8B2, PPCDC, BRCA2, TGS1, EBNA1BP2, KIF3A, TGFBR1, TSPAN2, HEATR3, ACTA1, TAS2R60, PRR12, TGFBR3, ZC3HAV1, RCC1, ANGPT2, MELTF, GJB2, SPINK5, FAM76B, TMEM116, FSHB,
MYCBPAP, NAALAD2, RAB39A, FAM228A, BORA, TYROBP, MYPN, CLDN22, SSH1, FGG, LRRC42, CBR1, UPK1B, TMEM186, MYO15A, CDC73, PLEKHG2, CA13, TAS2R39, TCAF1, ETFDH, OR10W1, DHRS11, NEK5, AIRE,
YARS2, HPN, EN2, SEMA4D, ALCAM, CISD2, SRMS, CHAF1A, CIMIP4, RHOU, ABTB2, UGT1A4, RBKS, TGFB1I1, PDZK1IP1, XRN1, GRAMD1A, PITPNM1, ZBTB40, KCNN3, NOL8, TMEM181, CES4A, TTC9C, OR2B11,
RALGAPB, TTC14, CFB, TNFRSF21, DCAF5, MS4A7, RASSF9, ZNF354A, BAIAP2L2, ASPDH, SLFNL1, MEF2B, CELSR1, WDR6, THEMIS, SIX1, LAMB2, OTOG, PLG
